Organism: Xenopus tropicalis
Source: Gene Ontology annotations
Aspect: molecular function
Evidence codes: IEA electronic annotation

Genes annotated directly (2):
- nmt1 (N-myristoyltransferase 1): enables, IEA
- nmt2 (N-myristoyltransferase 2): enables, IEA

Further genes annotated to more specific terms (3):
- acaa1 (acetyl-CoA acyltransferase 1)
- hadhb (hydroxyacyl-CoA dehydrogenase trifunctional multienzyme complex subunit beta)
- scp2 (sterol carrier protein 2)

GO term: myristoyltransferase activity
Catalysis of the transfer of a myristoyl (CH3-[CH2]12-CO-) group to an acceptor molecule.
Identifier: GO:0019107
Parent terms: is a acyltransferase activity, transferring groups other than amino-acyl groups
Child terms with annotated genes: glycylpeptide N-tetradecanoyltransferase activity (2); acetyl-CoA C-myristoyltransferase activity (3)
